# negative regulation of transport

Organism: Rattus norvegicus
Source: Gene Ontology annotations
Aspect: biological process
Further genes annotated only to more specific terms: 561
Evidence codes: IBA biological aspect of ancestor; IEA electronic annotation; IMP mutant phenotype; ISO sequence orthology

Any process that stops, prevents, or reduces the frequency, rate or extent of the directed movement of substances (such as macromolecules, small molecules, ions) into, out of or within a cell, or between cells, by means of some agent such as a transporter or pore.

Genes annotated directly (5):
- Arl6ip5 (ARF like GTPase 6 interacting protein 5): involved in, IMP PMID:11242046; IBA
- Cdk5 (cyclin-dependent kinase 5): involved in, IEA
- Lep (leptin): involved in, IEA
- Trat1 (T cell receptor associated transmembrane adaptor 1): acts upstream of or within, ISO
- Yrdc (yrdC N(6)-threonylcarbamoyltransferase domain containing): acts upstream of or within, ISO

Identifier: GO:0051051
Synonyms: down regulation of transport; down-regulation of transport; downregulation of transport
Parent terms: is a negative regulation of biological process; is a regulation of transport
Regulates: negatively regulates transport
Child terms with annotated genes: negative regulation of vesicle fusion (8); negative regulation of nucleobase-containing compound transport (3); negative regulation of lipid transport (64); negative regulation of intracellular transport (59); negative regulation of transporter activity (11); negative regulation of organic acid transport (30); negative regulation of transmembrane transport (140); negative regulation of monoatomic ion transport (136); negative regulation of endocytosis (80); negative regulation of secretion (242); negative regulation of protein transport (154); negative regulation of neurotransmitter transport (16); negative regulation of norepinephrine uptake (1); negative regulation of amine transport (41); negative regulation of transport across blood-brain barrier (1); negative regulation of synaptic vesicle transport (1); negative regulation of synaptic vesicle recycling (3); negative regulation of intralumenal vesicle formation (1); negative regulation of sodium-dependent phosphate transport (1); negative regulation of synaptic vesicle clustering (1)
